Dull foveal reflex
Homo sapiens, Enrichr library DisGeNET

Set type: genes associated with a disease
Resource: https://www.disgenet.org

Genes (13):
- CACNA1F (calcium voltage-gated channel subunit alpha1 F)
- CFAP418 (cilia and flagella associated protein 418)
- ELP4 (elongator acetyltransferase complex subunit 4)
- GDF3 (growth differentiation factor 3)
- GDF6 (growth differentiation factor 6)
- GPR143 (G protein-coupled receptor 143)
- IKBKG (inhibitor of nuclear factor kappa B kinase regulatory subunit gamma)
- MITF (melanocyte inducing transcription factor)
- OCA2 (OCA2 melanosomal transmembrane protein)
- PAX6 (paired box 6)
- SLC38A8 (solute carrier family 38 member 8)
- TYR (tyrosinase)
- WT1 (WT1 transcription factor)
